Organism: Xenopus tropicalis
Source: Alliance of Genome Resources disease annotations
Evidence codes: IEA electronic annotation

Associated genes (1):
- apc2 (adenomatosis polyposis coli 2): implicated via orthology, IEA based on APC2 (Hsa)

Disease: autosomal recessive intellectual developmental disorder 74
An autosomal recessive intellectual developmental disorder that is characterized by intellectual impairment, macrocephaly, and dysmorphic features and that has material basis in homozygous mutation in the APC2 gene on chromosome 19p13.3 Epilepsy with eyelid myoclonus has also been reported.
Identifier: DOID:0081218
Synonyms: MRT74; SOTOS3; Sotos syndrome 3
Parent terms: is a autosomal recessive intellectual developmental disorder
